tRNA pseudouridine(38/39) synthase activity
Drosophila melanogaster, Gene Ontology annotations

Catalysis of the reaction: uridine(38/39) in tRNA = pseudouridine(38/39) in tRNA. Modifies uridine(38) and/or uridine(39) in tRNA.

Identifier: GO:0160154
Parent terms: is a tRNA pseudouridine synthase activity
Aspect: molecular function
Evidence codes: ISS sequence or structural similarity

Genes annotated directly (1):
- CG3045 (uncharacterized protein): enables, ISS
